Gene list: MP:0000043 organ of Corti degeneration
Species: Mus musculus
Database: Enrichr library MGI Mammalian Phenotype 2017
Set type: genes associated with a phenotype

Genes (45):
Kcnq1 Slc26a4 Tmc1 Usp53 Col11a1 Pou4f3 Rdx Gfi1 Grxcr1 Ednrb Elmod1 Gata3 Atp2b2 Synj2 S1pr2 KCNE1B Adgrv1 Espn Slc12a6 Gjb6 Clic5 Atp8b1 Slc12a7 Phex Idua
Myo6 Map3k1 Ptprq Pcdh15 Clrn1 Lhfpl5 Kcnj10 Ap3d1 Slc26a5 Ngfr Ap1g1 Naglu Tmprss3 Myo15a Sod1 Apoe Kit Cdh23 Ush1c Thrb
